Organism: Mus musculus
Source: Enrichr library Allen Brain Atlas 10x scRNA 2021
Set type: marker genes of a cell type
Resource: https://portal.brain-map.org/

Up-regulated or higher (129):
- 2210016L21Rik (RIKEN cDNA 2210016L21 gene)
- 9330158H04Rik (RIKEN cDNA 9330158H04 gene)
- A230077H06Rik (RIKEN cDNA A230077H06 gene)
- Abhd11 (abhydrolase domain containing 11)
- Acaca (acetyl-Coenzyme A carboxylase alpha)
- Acer3 (alkaline ceramidase 3)
- Ache (acetylcholinesterase)
- Acsl1 (acyl-CoA synthetase long-chain family member 1)
- Adgrg6 (adhesion G protein-coupled receptor G6)
- Aff2 (AF4/FMR2 family, member 2)
- Aimp1 (aminoacyl tRNA synthetase complex-interacting multifunctional protein 1)
- Arrb1 (arrestin, beta 1)
- Atp1b3 (ATPase, Na+/K+ transporting, beta 3 polypeptide)
- AW554918 (expressed sequence AW554918)
- Bbs9 (Bardet-Biedl syndrome 9)
- Bex4 (brain expressed X-linked 4)
- Cct2 (chaperonin containing TCP1 subunit 2)
- Cct4 (chaperonin containing TCP1 subunit 4)
- Cct5 (chaperonin containing TCP1 subunit 5)
- Chrm2 (cholinergic receptor, muscarinic 2, cardiac)
- Col25a1 (collagen, type XXV, alpha 1)
- Crebl2 (cAMP responsive element binding protein-like 2)
- Ctla4 (cytotoxic T-lymphocyte-associated protein 4)
- Ctxn2 (cortexin 2)
- Cygb (cytoglobin)
- Dclk2 (doublecortin-like kinase 2)
- Dap3 (death associated protein 3)
- Dtd1 (D-tyrosyl-tRNA deacylase 1)
- Dusp26 (dual specificity phosphatase 26)
- Eef1a1 (eukaryotic translation elongation factor 1 alpha 1)
- Eef1b2 (eukaryotic translation elongation factor 1 beta 2)
- Eif3e (eukaryotic translation initiation factor 3, subunit E)
- Erp29 (endoplasmic reticulum protein 29)
- Fam110b (family with sequence similarity 110, member B)
- Fam184a (family with sequence similarity 184, member A)
- Focad (focadhesin)
- Frmd3 (FERM domain containing 3)
- Gabrg1 (gamma-aminobutyric acid type A receptor subunit gamma 1)
- Gfod2 (glucose-fructose oxidoreductase domain containing 2)
- Gfpt1 (glutamine fructose-6-phosphate transaminase 1)
- Ghr (growth hormone receptor)
- Gm1604a (predicted gene 1604A)
- Gm27241
- Gm38505 (predicted gene, 38505)
- Gm40271 (predicted gene, 40271)
- Gm40841 (predicted gene, 40841)
- Gm44511
- Gm45846
- Gng4 (guanine nucleotide binding protein (G protein), gamma 4)
- Gpr88 (G-protein coupled receptor 88)
- Grb10 (growth factor receptor bound protein 10)
- Gsdme (gasdermin E)
- Gucy1a1 (guanylate cyclase 1, soluble, alpha 1)
- Hdac4 (histone deacetylase 4)
- Hs3st5 (heparan sulfate (glucosamine) 3-O-sulfotransferase 5)
- Igbp1 (immunoglobulin (CD79A) binding protein 1)
- Ino80dos (INO80 complex subunit D, opposite strand)
- Itfg2 (integrin alpha FG-GAP repeat containing 2)
- Kantr (Kdm5c adjacent non-coding transcript)
- Klhl32 (kelch-like 32)
- Letm2 (leucine zipper-EF-hand containing transmembrane protein 2)
- Limk2 (LIM domain kinase 2)
- Marchf4 (membrane associated ring-CH-type finger 4)
- Minar2 (membrane integral NOTCH2 associated receptor 2)
- Mthfd2l (methylenetetrahydrofolate dehydrogenase (NADP+ dependent) 2-like)
- Mturn (maturin, neural progenitor differentiation regulator homolog (Xenopus))
- Mxra7 (matrix-remodelling associated 7)
- Myl6b (myosin, light polypeptide 6B)
- Nagk (N-acetylglucosamine kinase)
- Ndufc2 (NADH:ubiquinone oxidoreductase subunit C2)
- Nfs1 (nitrogen fixation gene 1 (S. cerevisiae))
- Nop53 (NOP53 ribosome biogenesis factor)
- Nos1 (nitric oxide synthase 1, neuronal)
- Pmm1 (phosphomannomutase 1)
- Pmvk (phosphomevalonate kinase)
- Polr1c (polymerase (RNA) I polypeptide C)
- Pou3f2 (POU domain, class 3, transcription factor 2)
- Prkar2b (protein kinase, cAMP dependent regulatory, type II beta)
- Prmt2 (protein arginine N-methyltransferase 2)
- Prune2 (prune homolog 2)
- Prxl2b (peroxiredoxin like 2B)
- Psmb1 (proteasome (prosome, macropain) subunit, beta type 1)
- Psmb4 (proteasome (prosome, macropain) subunit, beta type 4)
- Pxk (PX domain containing serine/threonine kinase)
- Pxylp1 (2-phosphoxylose phosphatase 1)
- Rab39a (RAB39A, member RAS oncogene family)
- Rabac1 (Rab acceptor 1 (prenylated))
- Rack1 (receptor for activated C kinase 1)
- Rarb (retinoic acid receptor, beta)
- Resp18 (regulated endocrine-specific protein 18)
- Retreg1 (reticulophagy regulator 1)
- Rims4 (regulating synaptic membrane exocytosis 4)
- Rpl13a (ribosomal protein L13A)
- Rpl23a (ribosomal protein L23A)
- Rpl36al (ribosomal protein L36A-like)
- Rpl7a-ps5 (ribosomal protein L7A, pseudogene 5)
- Rps13 (ribosomal protein S13)
- Rps6ka2 (ribosomal protein S6 kinase A2)
- Rtraf (RNA transcription, translation and transport factor)
- S100a10 (S100 calcium binding protein A10 (calpactin))
- Scn9a (sodium channel, voltage-gated, type IX, alpha)
- Sdf2 (stromal cell derived factor 2)
- Sfrp1 (secreted frizzled-related protein 1)
- Sfxn1 (sideroflexin 1)
- Sh3gl3 (SH3-domain GRB2-like 3)
- Skint6 (selection and upkeep of intraepithelial T cells 6)
- Slc25a5 (solute carrier family 25 (mitochondrial carrier, adenine nucleotide translocator), member 5)
- Slc39a6 (solute carrier family 39 (metal ion transporter), member 6)
- Slc4a4 (solute carrier family 4 (anion exchanger), member 4)
- Slc9a6 (solute carrier family 9 (sodium/hydrogen exchanger), member 6)
- Snhg12 (small nucleolar RNA host gene 12)
- Snx21 (sorting nexin family member 21)
- Sox1 (SRY (sex determining region Y)-box 1)
- Sox2 (SRY (sex determining region Y)-box 2)
- Sp9 (trans-acting transcription factor 9)
- Stim1 (stromal interaction molecule 1)
- Syn3 (synapsin III)
- Tcp1 (t-complex protein 1)
- Tent5a (terminal nucleotidyltransferase 5A)
- Tmem117 (transmembrane protein 117)
- Tox3 (TOX high mobility group box family member 3)
- Trpm3 (transient receptor potential cation channel, subfamily M, member 3)
- Tspyl2 (TSPY-like 2)
- Use1 (unconventional SNARE in the ER 1 homolog (S. cerevisiae))
- Vat1 (vesicle amine transport 1)
- Vstm2b (V-set and transmembrane domain containing 2B)
- Zcchc12 (zinc finger, CCHC domain containing 12)
- Zfp622 (zinc finger protein 622)
- Znrf2 (zinc and ring finger 2)

Down-regulated or lower (43):
- Prickle2 (prickle planar cell polarity protein 2)
- Slc8a1 (solute carrier family 8 (sodium/calcium exchanger), member 1)
- Kcnh7 (potassium voltage-gated channel, subfamily H (eag-related), member 7)
- Khdrbs3 (KH domain containing, RNA binding, signal transduction associated 3)
- Csmd1 (CUB and Sushi multiple domains 1)
- Rgs7 (regulator of G protein signaling 7)
- Oip5os1 (Opa interacting protein 5, opposite strand 1)
- Nlgn1 (neuroligin 1)
- Lrp1b (low density lipoprotein-related protein 1B)
- Sorbs2 (sorbin and SH3 domain containing 2)
- Nefl (neurofilament, light polypeptide)
- Arpp21 (cyclic AMP-regulated phosphoprotein, 21)
- Camkv (CaM kinase-like vesicle-associated)
- Lrrtm3 (leucine rich repeat transmembrane neuronal 3)
- Kcnq3 (potassium voltage-gated channel, subfamily Q, member 3)
- Mef2c (myocyte enhancer factor 2C)
- Tub (TUB bipartite transcription factor)
- Nol4 (nucleolar protein 4)
- Tmeff2 (transmembrane protein with EGF-like and two follistatin-like domains 2)
- Elmod1 (ELMO/CED-12 domain containing 1)
- Ldb2 (LIM domain binding 2)
- Slc24a2 (solute carrier family 24 (sodium/potassium/calcium exchanger), member 2)
- Grm5 (glutamate receptor, metabotropic 5)
- Ptprj (protein tyrosine phosphatase receptor type J)
- Gabra1 (gamma-aminobutyric acid type A receptor subunit alpha 1)
- Trim9 (tripartite motif-containing 9)
- Thrb (thyroid hormone receptor beta)
- Glp2r (glucagon-like peptide 2 receptor)
- Scn1b (sodium channel, voltage-gated, type I, beta)
- Lrrc4c (leucine rich repeat containing 4C)
- Dab1 (disabled 1)
- Gas7 (growth arrest specific 7)
- Nrg3os (neuregulin 3, opposite strand)
- Mir9-2hg (Mir9-2 host gene)
- Matk (megakaryocyte-associated tyrosine kinase)
- Cyria (CYFIP related Rac1 interactor A)
- B3galt1 (UDP-Gal:betaGlcNAc beta 1,3-galactosyltransferase, polypeptide 1)
- Camk2a (calcium/calmodulin-dependent protein kinase II alpha)
- Yaf2 (YY1 associated factor 2)
- Msra (methionine sulfoxide reductase A)
- Setbp1 (SET binding protein 1)
- Sgcz (sarcoglycan zeta)
- Prickle1 (prickle planar cell polarity protein 1)

Gene list: Mouse 62 Sst Chodl
